Organism: Homo sapiens
Source: ChEA3 tissue library, hematopoietic
Content: genes co-expressed with the factor in samples of this tissue

Co-expressed genes (300):
NPY5R, TAS2R16, MRPL42P2, UBQLN3, KRT8P49, ZFRP1, FOXD4L6, CH17-128G5.1, SLC44A5, LPIN3, SNRNP35, SPATA33, RP11-200A13.1, RP5-1136G2.1, TMEM266, ERHP2, RP11-153M7.3, CAPS, RP11-344G13.2, CDH8, RP11-674I16.1, CALB1, ZNF733P, SPATA31D1, EFR3B,
MARVELD2, BIN2P2, SPATA31A6, DRD1, SLC35G3, IRAK2, OR2L5, RP11-301G19.2, RAD51AP2, ADAM24P, RP1-200G19.1, ICAM1, DGAT2L6, MTHFD2P6, MROH2B, OR2L3, CHST12, SLC7A4, SDR16C5, PPP1R26P4, AKR1B10P1, RFPL4AP1, RP11-462H3.2, OR6V1, GPR15LG,
DUXAP6, OR2J2, PYROXD1, ELOA3BP, CTB-50L17.2, PRAMEF8, OR52B4, BARHL1, IGHVII-30-43, KLLN, ZNF859P, MMP20, GALNTL5, RP11-263F14.3, OR51T1, BCL9P1, MTCO2P6, RP11-521C20.1, RP11-146E13.5, MYO10, VN1R79P, CACNA1A, SP3P, RCN2, RP11-719N22.1,
OSBPL9P4, LPAL2, OTOL1, OR51F5P, RP11-707E21.1, OR52J2P, ASS1P7, PRAMEF12, RP11-444B24.2, NEUROD6, AC002069.6, STARD10, COX6B1P6, RPL5P21, RHBDF1P1, RP1-215K18.4, RP11-536P16.8, RP11-21I4.2, RP1-154J13.3, MEMO1P4, NMNAT1P5, CH17-118O6.4, IGLVVI-25-1, RP11-54P19.1, OR2V2,
GCNT1P4, OR51A2, RP11-566K19.11, OR2H4P, GAS2L1P1, RGS7BP, BTBD9, RP11-536P16.4, SPRR4, ELSPBP1, OR4X1, SLC25A14P1, GAST, NKX1-1, GPR6, YR211F11.2, CCT8L2, AC024082.3, OR10D1P, RCN1P1, RP11-402P6.3, RP11-402P6.4, RAB5CP2, ZNF302, RP11-31H15.2,
FOXN3P1, VWC2L, APCS, GREP1, ZNF285CP, ZNF402P, NMNAT1P4, CTC-320C6.1, AC097463.1, AC004945.1, KLHL38, VN1R68P, SPMAP2, UBE2MP1, HHLA1, RP11-1379J22.7, OR51F4P, CSAG4, RP11-107P7.6, RP11-598O8.1, USP17L1, RP11-10O17.1, AC004386.4, AWAT1, SYTL2,
IGLV3-26, RP11-1H8.6, FAM187B, CHRNA4, HAO2, ADAM15, P2RX2, IL22RA1, PPP1R1AP2, CGB3, RP11-432M8.14, RP1-153P14.3, SNCB, LA16C-60H5.7, OPN4, RP11-74D3.2, RP4-808O4.2, SRD5A3P1, OR7E155P, RP5-1158E12.2, CDKL5, OSBPL9P3, RP11-959F10.4, AC004066.2, UGT2B10,
HSD3BP5, GOLGA6L2, AC018641.7, SGO1P1, RP11-497J7.1, PRAC2, RP11-399D15.1, SMPD4P2, SCN10A, OR11G2, CT476828.21, CT476828.5, PDGFA, ASB9P1, NPM1P14, KLF17P1, HS6ST1P1, FGF20, SNX18P1Y, C19orf48P, DPP6, RNASEH1P2, OR51G2, SLC38A8, RBMXL3,
RBFOX1, RPS6KA5, ARHGAP23P1, TMEM106B, SPATA31E3P, AC012075.1, HYDIN2, TMEM145, OR13D2P, RP11-113I24.1, RP11-983G14.5, PCDHB7, TCP10L2, ATOH1, RP11-49I11.2, ACE2, UST, WDPCP, CH17-164J11.1, KRT8P11, OR2L2, PPM1AP1, OR13C4, RP11-402P6.13, RP11-493G17.4,
ZSCAN12P1, GPR85, TUBA3E, KCNU1, SLC25A2, KRT18P18, RP11-56P9.6, KNCN, PRSS54, HTR1A, CELF5, PACRG, SFI1, RP11-529A4.4, GPM6A, RP11-390F10.3, SLC13A2, RP1, OR2L1P, FADS3, RP11-748H22.2, PABPC1P8, SLC25A47, OR4C45, PPM1N,
FTH1P11, RBM22P13, AC013268.3, CARD14, TBC1D21, RPTN, OR9Q2, RP11-166J5.1, SALL1P1, LPA, CICP9, RP5-837I24.1, RP11-255B23.1, TSGA10, OR1M1, RP5-1198O20.5, RP11-56P9.5, CFHR4, MTAPP1, DRD5P1, RPL17P17, RP11-354K4.1, AF013593.1, RP11-506B6.7, RP11-267C16.2,
CIMIP1, DCAF10, RP11-575M4.1, HSPA8P16, RP5-892F13.2, RP11-681L4.2, RP11-702L6.1, IGDCC4, RP11-12A20.7, TTI2, CMYA5, KMO, SAG, OR52A4P, RP11-217O12.1, FEZF1, ASAH2, TNFRSF9, CTB-60B18.10, NCMAP, COLEC12, SCGB2A1, OR6J1, FTLP17, MTND5P21

Transcription factor: DUX4 (double homeobox 4)
